Set: GOBP_REGULATION_OF_INTRINSIC_APOPTOTIC_SIGNALING_PATHWAY_IN_RESPONSE_TO_DNA_DAMAGE
Species: Homo sapiens
Database: MSigDB 2026.2.Hs, GO biological process
Description: regulation of intrinsic apoptotic signaling pathway in response to DNA damage
Exact source: GO:1902229

Members (32):
- ACKR3 (atypical chemokine receptor 3)
- ATAD5 (ATPase family AAA domain containing 5)
- BCL2 (BCL2 apoptosis regulator)
- BCL2L1 (BCL2 like 1)
- BCL2L12 (BCL2 like 12)
- CCAR2 (cell cycle and apoptosis regulator 2)
- CD44 (CD44 molecule (IN blood group))
- CD74 (CD74 molecule)
- CDKN2D (cyclin dependent kinase inhibitor 2D)
- CLU (clusterin)
- CXCL12 (C-X-C motif chemokine ligand 12)
- DDIAS (DNA damage induced apoptosis suppressor)
- FBH1 (F-box DNA helicase 1)
- ING2 (inhibitor of growth family member 2)
- KDM1A (lysine demethylase 1A)
- MARCHF7 (membrane associated ring-CH-type finger 7)
- MIF (macrophage migration inhibitory factor)
- MUC1 (mucin 1, cell surface associated)
- NACC2 (NACC family member 2)
- RPL26 (ribosomal protein L26)
- RPS3 (ribosomal protein S3)
- SFRP2 (secreted frizzled related protein 2)
- SIRT1 (sirtuin 1)
- SNAI1 (snail family transcriptional repressor 1)
- SNAI2 (snail family transcriptional repressor 2)
- TAF9 (TATA-box binding protein associated factor 9)
- TAF9B (TATA-box binding protein associated factor 9b)
- TMEM161A (transmembrane protein 161A)
- TPT1 (tumor protein, translationally-controlled 1)
- TRIAP1 (TP53 regulated inhibitor of apoptosis 1)
- TRIM32 (tripartite motif containing 32)
- ZNF385A (zinc finger protein 385A)
